Poikiloderma
Homo sapiens, Harmonizome dataset DisGeNET Gene-Disease Associations

Poikiloderma refers to a patch of skin with (1) reticulated hypopigmentation and hyperpigmentation, (2) wrinkling secondary to epidermal atrophy, and (3) telangiectasias. (Human Phenotype Ontology, HP_0001029)

Link: https://www.disgenet.org/browser/0/1/0/C0392777
Set type: disease
Association: gene-disease associations curated from genetic association studies
Measurement: genetic association by data aggregation from genome-wide association and other genetic association studies

Genes (20):
ACTB, CD28, CTLA4, DDB2, ENOSF1, ERCC2, ERCC3, ERCC4, ERCC5, ERCC6, FAM111B, FERMT1, LMNA, MECP2, POLH, RECQL4, TNFRSF1B, USB1, XPA, XPC
